GO term: peripheral nervous system neuron development
Species: Sus scrofa
Database: Gene Ontology annotations
Description: The process whose specific outcome is the progression of a neuron whose cell body is located in the peripheral nervous system, from initial commitment of the cell to a neuronal fate, to the fully functional differentiated neuron.
Identifier: GO:0048935
Parent terms: is a neuron development; part of peripheral nervous system neuron differentiation
Child terms with annotated genes: peripheral nervous system neuron axonogenesis (1)
Aspect: biological process
Evidence codes: IEA electronic annotation

Genes annotated directly (2):
- NTRK2 (neurotrophic receptor tyrosine kinase 2): involved in, IEA
- POU4F1 (POU class 4 homeobox 1): involved in, IEA

Further genes annotated to more specific terms (1):
ISL1
